Transcription factor: FOXA2 (forkhead box A2)
Species: Homo sapiens
Database: ChEA3 tissue library, fibroblast
Content: genes co-expressed with the factor in samples of this tissue

Co-expressed genes (300):
RP11-40A7.2, COL9A2, RASSF10, SOX17, CLVS2, EVX1, CXCR4, DIO3, CCKBR, GATA4, IHH, EOMES, KEL, HTR1E, SORCS1, AMHR2, FAM184A, FZD5, KRT8, GATA3, SLC2A3, SLCO2A1, ALPK3, NOTUM, FGFR3,
B4GALNT3, PIK3R5, MMP15, COL4A6, LRRC37A12P, OTX2, NALF2, SFRP5, KLHL14, SHISAL2B, CAMSAP3, CALCR, MARCHF11, SEMA3E, APOC1, DLK1, VWF, ENTREP2, SP5, TRABD2B, MYO3A, ITLN2, ARHGEF16, GRIK3, PLPPR3,
FOXJ1, EDA, APOE, SLC5A9, FBN3, VWFP1, TMEM121B, LEFTY1, FGF17, GATA6, CPSF1P1, LAMA1, PTPN5, MNX1, KCNH8, DACT2, LHX1, RAB17, BPIFA1, LAPTM4B, SEZ6L, BMP7, MACROH2A2, NUDT4, CNTNAP2,
CCDC177, NXF2, TMEM150C, COL23A1, RP11-53M11.5, LEFTY2, GSC, CNGA4, WFDC2, ROR2, CTSV, FGFR4, CER1, EFNA2, KCNK12, SEMA3G, CTB-167G5.7, TYRO3, EPCAM, COL2A1, FAM222A, GTF2IP4, RPRM, GJA4, CABS1,
CAPN13, ARHGAP40, TMC6, LLNLF-173C4.1, C5, SHC2, SSBP3, LRIG3, AGL, TUBBP5, FGD6, RTN4RL1, COL9A3, KRT8P1, KIF12, COCH, ANKRD6, TNFRSF11A, CLTRN, GATM, ZIC3, RP11-655M14.4, SMAD6, MYL7, COL6A4P2,
TSPEAR, TRPM2, PREX1, LLGL2, NMNAT1P3, S100A14, KLF8, RP11-757F18.3, CRB3, PPM1H, CYP4X1, ARSL, TMEFF1, SOFU1, LGR5, CUX2, LRRC3, FZD8, SLC25A29, COL18A1, LSR, FRZB, VRTN, CYP26A1, C2CD4C,
NBPF12, MERTK, PPFIBP2, CAMKK2, ERBB4, TCF15, FOXI1, EMID1, FLRT3, PAQR9, NPY5R, FOXA3, WFIKKN1, PLXNA2, POLE, KIT, UNC93A, DENND1C, MEX3A, ARHGAP4, SLC34A2, DSCAM, SP6, KRT8P7, GALNT17,
MYORG, ZIC2, PRTG, STAG3, TRIM17, RP11-261B23.1, LRIT3, CELSR1, GLT1D1, P3H2, OVCH2, PODXL, NODAL, PRIMA1, OVOL2, LOC102724560, KCNK5, TMPRSS2, CLSTN3, RNF44, GNAL, PCDHB5, PTPN6, SEMA4C, BAHCC1,
ILF3, GPR55, FSCN1, CGNL1, PBX2, GPC4, KRT8P45, HIC2, TOMM20, TBL1Y, CBX2, ZBED10P, SALL1, PTP4A3, VANGL2, ZNF48, NDRG4, PRAG1, PLEKHB1, FZD4, VAMP8, TMEM63A, JAKMIP1, MAGEB17, IGLON5,
KRT8P8, KIF26A, FCER1A, VIL1, MATN3, FREM1, ANO9, SLC29A1, ARHGEF4, ALPL, RTL4, FAM171A2, PRSS50, GRB7, SACK1H, SYNDIG1L, SPRING1, TLE2, SLC7A5, TNNC1, SLC37A4, DMTN, COL22A1, MAL2, NPPB,
SHISA2, SMO, TSKU, DMKN, XKR7, AXIN2, CMTM4, SALL4, PGGHG, SBK1, KRT16P1, ATP12A, GJA1, CLDN7, KRT8P36, KRT8P19, ITGA9, PKP2, BCR, PNMA3, CRIPTO, F11R, ADRA2C, GPRIN2, ZNF853,
SEMA5B, MDFI, ARHGAP42, NHERF1, RAB15, HAS2, PPP1R16B, FGFR1, CACNA1B, DSC2, APOA2, CNDP2, CPSF1, RXRG, KDF1, NSMCE3, CST1, TCF3, NINL, ASCL5, B4GALNT4, CHST13, HNRNPA1, BCL9, ESRP2
